Organism: Drosophila melanogaster
Source: Gene Ontology annotations
Aspect: biological process
Evidence codes: IBA biological aspect of ancestor; IDA direct assay; IEA electronic annotation

Genes annotated directly (5):
- Ae2 (Anion exchanger 2): involved in, IBA
- foi (fear-of-intimacy): involved in, IEA
- Ndae1 (Na[+]-driven anion exchanger 1): involved in, IDA PMID:10827195; IBA
- Prestin (prestin): involved in, IDA PMID:22321763
- Zip71B (Zinc/iron regulated transporter-related protein 71B): involved in, IEA

GO term: bicarbonate transport
The directed movement of bicarbonate into, out of or within a cell, or between cells, by means of some agent such as a transporter or pore.
Identifier: GO:0015701
Synonyms: hydrogencarbonate transport
Parent terms: is a transport
